# Ppd15 neuroblast

Organism: Drosophila melanogaster
Source: Alliance of Genome Resources curated wild-type expression

Neuroblast 15 of the dorsal posterior protocerebrum.

Genes expressed here (3):
- svp (seven up): (embryonic stage 11, RNA in situ) PMID:18089014
- tll (tailless): (embryonic stage 11, in situ reporter) PMID:12835380; (embryonic stage 10, in situ reporter) PMID:12835380
- so (sine oculis): (embryonic stage 12, in situ reporter) PMID:18089014; (embryonic stage 11, in situ reporter) PMID:18089014

Identifier: FBbt:00005941
Parent terms: is a dorsal posterior protocerebral neuroblast
